Kinase: FGFR3 (fibroblast growth factor receptor 3)
Organism: Homo sapiens
Source: KEA3, PhosD.All library
Content: substrates predicted by PhosD

Predicted substrates (157):
PDGFRB EPHA2 STAT5B GHR KPNA1 CDK6 NFATC1 SOCS1 FGR CSNK1E CSE1L CBL CHEK2 SRI TNIK PTK2B EPHA3 IRAK1 STAT1 LEPR PTPRM RYK MAP3K7 CAPNS1 PTPRK
MAPK8 PIK3CA JAK1 EIF2AK2 MAP3K13 CSNK1A1 GSK3B JUP PRKCA STAT5A FGFR1 CDK2 PKP2 IFNAR2 STK11 HCK GRB2 CSNK2A1 IL22RA1 KIT KDR PTK7 TGFBR1 STAT6 STK39
IL23R CTNNBL1 MAPK1 APC PTPRO RUNX3 FGFR2 PECAM1 PTPRG PTK2 LCK IL2RG FLT1 JAK3 IL7R NLK MAPK9 BOC STAT2 IL1RAP IL2RB CDON PDGFRA STAT3 DAXX
BMX SYK MAPK3 FYN PTPRU HSPG2 SRC PTPN11 CSF2RB IL27RA CDK9 ABL1 USP9X IGF1R RELA MET DAPK3 NOMO1 CSNK1D PTPRT SOCS7 EGFR PLK1 FER TYK2
SPTAN1 PPP2R1B RPS6KA3 TRRAP ARMC8 RPS6KA1 IKBKB IFRD1 FGFR3 PTPRF ALK APC2 CTNND2 HTT ERBB2 MAPK14 PTPRZ1 AKT1 FGFR4 PIK3R1 PTPRB XPO1 STAP2 PTPRJ NEK2
CAMK2D EPHA4 NOMO2 EPHA5 CHUK ACTN4 LATS2 RPS6KA5 RET NFKB1 FES AP3D1 LYN RUNX2 PDPK1 JAK2 PTPN6 KPNA6 IL6ST CAPN1 CTNND1 SH2B1 PRKCD HLA-A MTOR
IFNGR1 IL6R PRKCE IFNAR1 STAT4 HLA-B TGFBR2
